multiple mitochondrial dysfunctions syndrome 5
Saccharomyces cerevisiae S288C, Alliance of Genome Resources disease annotations

A multiple mitochondrial dysfunctions syndrome that is characterized by progressive neurologic deterioration beginning in early infancy, with affected individuals having no psychomotor development and early-onset seizures with neurologic decline and spasticity, and has material basis in autosomal recessive inheritance of homozygous mutation in the iron-sulfur cluster assembly 1 gene on chromosome 9q21.

Identifier: DOID:0080274
Synonyms: MMDS5
Parent terms: is a autosomal recessive disease; is a multiple mitochondrial dysfunctions syndrome
Evidence codes: IEA electronic annotation

Associated genes (1):
- ISA1 (Fe-binding Fe/S cluster assembly protein ISA1): implicated via orthology, IEA based on ISCA1 (Hsa)
